# MKNK1 (MAPK interacting serine/threonine kinase 1)

Organism: Homo sapiens
Source: KEA3, PhosphoSitePlus 2021 library
Content: substrates from PhosphoSitePlus

Substrates (5):
EIF4E, HNRNPA1, PNPLA8, SFPQ, SPRY2
